RNA helicase activity
Arabidopsis thaliana, Gene Ontology annotations

Unwinding of an RNA helix, driven by ATP hydrolysis.

Identifier: GO:0003724
Synonyms: ATP-dependent RNA helicase activity
Parent terms: is a helicase activity; is a ATP-dependent activity, acting on RNA; is a catalytic activity, acting on RNA
Child terms with annotated genes: 5'-3' RNA helicase activity (2)
Aspect: molecular function
Evidence codes: IBA biological aspect of ancestor; IDA direct assay; IEA electronic annotation; IMP mutant phenotype; ISS sequence or structural similarity

Genes annotated directly (15):
- AT2G28600 (P-loop containing nucleoside triphosphate hydrolases superfamily protein): enables, IBA
- AT2G47330 (P-loop containing nucleoside triphosphate hydrolases superfamily protein): enables, IDA PMID:40295523; IEA; IBA
- AT3G06980 (DEA(D/H)-box RNA helicase family protein): enables, IEA; ISS
- AT3G46960 (RNA helicase, ATP-dependent, SK12/DOB1 protein): enables, IMP PMID:26464441; IEA; IBA
- AT4G37020 (initiation factor 4A-like protein): enables, IBA
- AT5G37160 (P-loop nucleoside triphosphate hydrolase superfamily protein): enables, IBA
- ATSUV3 (ATP-dependent RNA helicase): enables, IDA PMID:10570936; IEA
- DRH1 (DEAD box RNA helicase 1): enables, IDA PMID:9592148; IEA; IBA
- EMB25 (DEAD/DEAH box helicase): enables, IEA; ISS PMID:17601829
- HEN2 (RNA helicase, ATP-dependent, SK12/DOB1 protein): enables, IEA; IBA; ISS PMID:11923195
- LOS4 (P-loop containing nucleoside triphosphate hydrolases superfamily protein): enables, IEA; IBA; ISS PMID:12165572
- PRH75 (DEAD box RNA helicase (PRH75)): enables, IDA PMID:23903319; IEA; IBA
- SDE3 (P-loop containing nucleoside triphosphate hydrolases superfamily protein): enables, ISS PMID:11296239
- UAP56a (DEAD/DEAH box RNA helicase family protein): enables, IDA PMID:23555998; IEA; IBA
- UAP56b (DEAD/DEAH box RNA helicase family protein): enables, IDA PMID:23555998; IEA; IBA

Genes annotated directly: enables, IEA (31):
AT5G10370 AT1G27900 AT2G45810 AT1G58050 AT5G14900 MEE29 AT3G61240 AT1G48650 AT4G16680 AT4G18465 ESP3 HVT1 AT2G35920 ABO6 AT5G61140 FAS4 AT4G01020 EMB3011 AT2G01130 RH8 AT3G62310 AT1G58060 AT2G47250 AT3G26560 AT1G26370
AT2G47680 NIH AT2G33730 FANCM AT1G28180 AT5G39840

Genes annotated directly: enables, IEA; IBA (49):
AT1G20920, AT1G51380, AT1G63250, AT1G71280, AT1G71370, AT1G72730, AT1G77030, AT2G07750, AT2G40700, AT2G42270, AT2G42520, AT3G02065, AT3G06480, AT3G09620, AT3G09720, AT3G16840, AT3G18600, AT3G58510, AT3G58570, AT4G16630, AT4G33370, AT4G34910, AT5G05450, AT5G14610, AT5G19210,
AT5G51280, AT5G54910, AT5G60990, AT5G63120, AT5G63630, AT5G65900, EIF4A-2, EIF4A-III, EIF4A1, emb1138, emb1507, EMB1586, EMB3108, LBA1, MTR4, PDE340, PMH1, PMH2, RH1, RH20, RH36, RH39, STRS1, STRS2
